Organism: Homo sapiens
Source: Harmonizome dataset CTD Gene-Disease Associations
Set type: disease
Association: gene-disease associations by manual literature curation
Measurement: association by literature curation

Genes (2245):
ITGB2, IL1B, IL18, IL13, CCL11, CCL17, CCL19, PF4, AHR, CXCR3, CXCR2, TNF, CCL20, CCL24, HMOX1, PARP1, IFNG, IL17A, OVAAL, MYLK, IL6ST, IL2RB, SPP1, CXCL1, CXCL5,
CXCL9, TGFB1, SIRT1, ABCF1, CCL2, CCL7, CCL4, CCL8, IL5RA, CASP1, CD40LG, CX3CL1, POMC, TNFRSF1B, TNFRSF1A, CCR6, IL6, IL4, CCR1, CCR2, CCR9, IL1R2, IL1R1, CSF2, CXCL8,
TP53, BCL2, CAT, CASP3, CDKN1A, NFKBIA, ICAM1, NOS2, BAX, MMP9, CXCL2, IL10, VEGFA, RELA, PTGS2, VCAM1, MAPK1, AKT1, DDIT3, JUN, SOD2, MAPK3, IL1A, HSPA1A, GSR,
EGFR, COL1A1, CCL3, SOD1, MPO, CLU, FOS, BCL2L1, LCN2, EDN1, HIF1A, CXCL10, MYC, NFE2L2, TIMP1, CASP9, NOS3, CYP1A1, PCNA, SERPINE1, NQO1, EGR1, HSPA5, MMP3, CCND1,
NFKB1, HSPA8, F3, ATF3, TNFSF10, IL5, FAS, GSTP1, DUSP1, NR3C1, HSPB1, CD44, CASP8, PPP1R15A, GADD45A, CCL5, ARG1, MAPK8, TNFAIP3, CCN2, IL12B, CXCR4, ADM, CXCL3, MMP2,
MT2A, PTGS1, PPARG, CEBPB, CCNA2, EDNRB, GPX3, TNFRSF10B, STAT3, CCNB1, PLAU, NUPR1, CD36, GDF15, ANXA2, ABCB1, MT1A, STAT1, GSTM1, SCD, IGFBP3, BID, ANGPTL4, GCLC, MIF,
ALB, BNIP3, NDRG1, CDH1, SGK1, BDNF, IGF1, FGF2, GPX1, TFRC, BIRC3, AGT, CAV1, CD14, RRM2, GCLM, GSTT1, ANXA1, S100A9, COL3A1, FN1, KLF4, ABCC2, IL1RN, MMP1,
CP, CEBPD, PLAT, XBP1, NR4A1, CSF1, CTSB, ATF4, ID2, GADD45B, BCL2L11, DDIT4, LEP, CCNG2, ITGAM, SRXN1, GEM, MAPK14, SQSTM1, FOSL1, NPY, HSPA1B, PECAM1, BIRC5, CYCS,
POR, H2AX, G6PD, TLR4, PPARA, PLA2G4A, ACTA2, NOX4, GJA1, PCK1, CDKN1B, IL33R, TIMP3, THBD, EIF2AK3, PLAUR, E2F1, TRIB3, CFI, ZFP36, CDKN1C, MTOR, MBP, INHBA, IL2,
CYP2E1, CASP4, C3, FKBP5, PRDX1, SLC7A11, CTSL, IER3, FABP4, MKI67, CCNB2, CCND3, MGST1, ATP1A1, SFTPB, S100A4, RELB, AREG, MMP13, CAPN2, HSPA1L, ARG2, CD68, GPNMB, EP300,
FOSL2, GSK3B, CTNNB1, RAC1, ANXA5, DNAJB1, ODC1, PER2, ETS2, SFTPA1, MDM2, MARCKS, FABP1, CYP1A2, TXN, CANX, CASP7, NGF, MAP2K1, TAC1, RPS6KB1, APP, NFKBIZ, PER1, CYP1B1,
PDK4, JUNB, VLDLR, CYP3A4, GADD45G, KLF6, IGFBP5, LOX, ACP5, SELL, CREB1, INSIG1, ABCC1, APOE, LITAF, HSP90B1, EGF, SELE, TYMS, VIM, TNFSF9, S100P, GSN, CRYAB, ERCC1,
HSPD1, S100A8, CITED2, RB1, ITGB1, MMP8, THBS1, ACTB, ATM, CYBB, MAP1LC3B, PHLDA1, TF, PMAIP1, ABCG2, TNFRSF12A, PTTG1, FSHB, TH, TAGLN, GABARAPL1, BUB1, NCF2, LTF, IRS1,
KRT8, HSP90AA1, FST, CCNE1, CDK1, ANKRD1, DNAJA1, FABP5, SLC3A2, ABCC3, MAPK9, SLC11A2, TGFB2, PDGFA, KLF2, F2, SELP, GUCY1B1, PIK3R1, FASLG, FCGR2B, CASP2, IFIT1, MCL1, TXNRD1,
CALR, EFNA1, LIF, FBXO32, XIAP, RGS2, FOXO1, IL12A, PRKCB, LDLR, SLC7A7, B2M, CDC20, GSTM2, SRC, CH25H, MIR21, NFKBIE, FASN, CRP, NPPB, CCNG1, TLR2, CKS2, SRGN,
GCH1, ENO3, NFIL3, CFLAR, GPAT3, CCN1, COL1A2, AIFM1, PGD, CSF3, PTEN, ALDH2, BAD, TPM1, MAP2K6, CD86, ATP1B1, EGR2, SAA3P, GSTA2, ACO2, MYH7, ABCC4, PRNP, AIF1,
IER5, SERPINB2, DNAJA4, LGALS3, NCF1, PRC1, HSF1, CXCL11, HBEGF, IKBKB, S100A6, SEMA4D, ABCA1, CCND2, HSPH1, PDE4B, PROCR, HMGB2, KRAS, G0S2, TRAF1, TSC22D3, ACTG2, BTG2, SP1,
RAD51, KLF15, GSTA3, EPO, PTK2, SERPINA3, PTPRC, CYBA, NRP1, PRDX6, SPHK1, MT1X, VEGFC, SLC40A1, ACADM, BMAL1, SLC39A14, TPM3, CTSD, BIRC2, IL11, DUSP5, ACSL1, BCL3, ALAS2,
LY96, GAPDH, TOP2A, SLC2A3, CXCL12, SLPI, GM2A, HMGCS2, AQP3, SOCS1, CTH, CCNL1, PHGDH, GRN, HADH, XDH, MMP12, CHI3L1, PSAT1, PRKAA1, HMGCR, PTP4A1, MSH2, MT3, BAK1,
NOS1, MCM5, EIF4EBP1, OLR1, SOCS3, MUC5AC, NDRG2, EDNRA, ADRB2, SERPINB8, FETUB, ATP6V1A, IRF9, JUND, CKM, TNC, LBP, MTF1, PIR, PRKCA, CCL22, EPAS1, CTSK, MAD2L1, GSTM3,
TRAF2, P4HA1, H1-10, RGS4, SESN1, GSTA1, BECN1, BHLHE40, SLC1A2, VWF, CHAC1, TNFRSF11B, COQ8A, MARCKSL1, GPX2, ATF2, LHB, SLC2A1, GPAM, CCR5, BBC3, PDGFRA, CDKN2A, FBP1, APEX1,
CX3CR1, IGF1R, IFRD1, DNAJB9, MSR1, TIMP2, UCP2, NME1, TGFA, SCGB1A1, BAG1, PLCB1, SEMA4A, FTH1, TGM2, AURKA, PLTP, NOTCH1, C1S, AKT2, SLC39A8, GAMT, SCD5, COL5A1, CDC25A,
TXNIP, HMGB1, MMP14, NPPA, JCHAIN, FSCN1, CD4, AQP1, TK1, CD47, ID4, BCL2A1, GDNF, MGAT3, FOSB, PDIA3, H1-2, ACTC1, NEDD4L, KIF1B, SERPINE2, IFNGR1, ITGA3, STEAP4, E2F3,
GSTA4, CLDN1, AMPD3, MUC1, P4HB, SLC30A1, FOXO3, ABCB11, PRDX2, RAF1, PDK1, PHLDA2, PDCD4, BAG3, RRAD, PPARGC1A, ALDH1A1, ADIPOQ, GAP43, ADIPOR2, YWHAE, GPC1, BCAR3, STAR, KRT19,
BUB1B, RPS27L, CIRBP, VCAN, AKR1B10, MGLL, ENO1, MT1F, SPON1, ILK, FGG, C1QB, CSRNP1, TNFRSF10A, CDKN3, CNN1, RGS16, PTX3, AKAP12, TGFBR2, HGF, KLF9, GHR, CDC25B, TGFB3,
MAPT, MTHFD2, SPON2, OGG1, SPTBN1, E2F8, CASP6, TMSB4X, TYMP, ALDH6A1, PRDX3, IGFBP6, SLC6A4, ISG15, SCARB1, BTG1, DNAJB6, IFIT2, LTA, FKBP4, GBP2, ZDHHC14, GLRX, CTSH, PTGIS,
MELK, ARNT, HSPA4, NEDD9, TCF4, BCLAF1, ELF3, NOXO1, EIF2A, PRL, BCL2L15, MT1G, C5, FGA, UBE2C, CYP7A1, SMAD6, SLC26A4, HPGD, DPYD, BCL6, S100A10, NINJ1, IL7, CCR7,
ASNS, PRKCD, EMP1, CD83, IL4R, CRH, ITGB5, CLK1, MT1E, HSPE1, TCP1, XRCC1, KLF5, UCP1, ADAMTS1, HSPA6, PGK1, IGF2, GFAP, CD274, KDM3A, IDI1, TSC22D1, ELN, MALAT1,
OSMR, SAA1, NDC80, IGFBP4, ACAA2, CSF2RB, FLNC, RPS6KA2, RSRP1, SKP2, SLC20A1, CKS1B, TMC5, C1QA, CASP12, CEBPA, HAVCR1, OAT, RBM39, SERTAD1, IL33, IL3, IL7R, ALOX5, SOD3,
NR1D1, ACO1, SOCS2, BMP2K, AXL, PTMA, HFE, RIOK3, TGFBR1, KDR, ALPL, SQLE, DHFR, SLC2A2, EEF1A1, GSTO1, RBP1, BMP6, NUSAP1, SERPINH1, AHNAK, IRF1, COL8A1, GZMA, ECH1,
MCM4, HMOX2, MAPK10, MAFG, UCHL1, SPARC, G6PC1, MYD88, ACSS2, NET1, S100A11, TTR, DNAJB4, CALCA, CSF1R, NFIB, GLIPR1, YWHAH, ATP5F1B, RBBP6, AKR1C2, RPS6, UBD, PDGFRB, TNRC6A,
IGFBP1, RGS1, IFI30, PLA1A, DUSP2, CDKN2B, HSPA9, HMGCS1, EGLN3, IVD, VNN1, LAMC2, FGF1, ATP2A2, RAPGEF2, OSM, VASN, GPT, CD40, DNAJC3, THRSP, ITGAX, PCDH7, KCNJ8, MAP3K6,
GLUL, DIABLO, PLK2, MEF2C, STMN1, TGIF1, PLD3, PPID, KLF7, ESD, RAMP2, SLC31A1, RND3, CAPN1, ACE, APAF1, PON1, FGB, SIRPA, CDH13, CD8A, RHOC, RHOA, ATP5F1A, CSTB,
WT1, SLFN12L, CREM, ZFAND2A, KPNA2, KITLG, MAF, SPDL1, IL2RA, PLIN2, AARS1, SLC31A2, PMS1, SFTPD, NME7, TIMM17A, GPM6A, SLC38A2, SFN, EPHX1, PSMB2, ANXA6, ZFP36L2, ACOX2, OCLN,
CDK2, CD74, TAP2, CCN4, NRN1, H3-3B, PRMT1, CTSS, NFKB2, NEFM, CDH16, MCM2, NAMPT, MSMO1, SLC10A1, HRAS, ID1, EREG, HSPB8, DGAT2, CPT2, ATP1A2, BACH1, SLC5A1, ATG5,
LMNA, CALCRL, CXCL16, STIP1, ANXA4, PDIA4, WEE1, ACKR3, EEF2, A2M, CLEC4E, HLA-DRB5, CFB, PFKFB3, ASS1, TIPARP, PLAC8, ATP5MC3, SFRP1, IL13RA1, TBXAS1, DLD, FADS1, BNIP3L, HERPUD1,
ARC, ARHGEF3, SLC12A1, LMCD1, SLC16A3, ISG20, CPS1, F2R, STC2, REG3G, CHEK2, ALAS1, FLT1, TUBA1A, TAT, SFRP2, CLIC4, PGF, ADORA2B, BRCA1, ITGA1, KCTD12, NR4A2, TPMT, ESM1,
SLC22A8, HAMP, TMPO, SLC22A7, ATF6, PLCG1, ME1, PSMA4, VDR, ATP7B, ABCG1, HSPA2, CDC42EP2, TEAD1, CD22, LILRB4, PPP3CB, PSMB4, CPE, ANGPT1, DKK1, TGFBI, PPP1R1B, PTK2B, IRS2,
TUBB2A, CAVIN2, PPM1B, ITGAE, EBI3, SESN2, IL23A, ADH1A, LTA4H, KCNK1, SULF1, UBE2B, SRSF3, CGREF1, BLNK, GJB1, IDH1, AKR1B1, SYNCRIP, TPX2, CDC42, ERBB2, CREBBP, VGF, ADAM8,
FXYD5, HPCAL1, EIF4B, GBP1, MGST2, RFC3, MAP2K3, MT-CO1, SLC22A2, JAK1, MAP3K5, MGMT, DPP4, TPM4, TNFRSF9, OSGIN1, HNRNPA2B1, HDAC4, LAMP3, CDKN2D, CCPG1, PPBP, QPRT, ENO2, FABP3,
CDCA8, XPA, GUCY1A1, MUC16, UGT1A6, PIM1, HSD11B1, PDGFB, GSDME, PMEPA1, EIF3A, ST13, TGFBR3, FCGR2A, IL16, LIG1, MMP10, MAFF, KLHL24, ATF5, FADD, ATOSA, METRNL, COPE, TNFSF11,
LDHA, ABHD4, MEF2A, CYP2F1, DHCR24, NR1D2, DAB2, DGAT1, GPD1, DBP, SULT1A1, BIK, CEACAM1, ANXA3, SERPINA1, ANPEP, IFIT3, KLK6, CASP8AP2, CMBL, TIFA, KRR1, MS4A1, ITGAV, SDC2,
HSD11B2, SMAD3, IGFBP2, ENC1, QSOX1, CCNC, CHPT1, IRAK2, AQP4, MAFB, SLC14A2, PXDN, EIF4G3, RPS12, KRT18, CD80, NTRK2, NID1, SERINC3, UBB, FLCN, COL4A2, BCL10, HEY1, TBX3,
SAMSN1, ACVR1B, MIR26B, ADORA2A, ELOVL6, TAP1, PLA2G7, IL6R, RACGAP1, RPSA, COX5B, RRAS2, APLN, LSP1, RBPMS, APOB, TERT, ALOX5AP, ASPM, GLS, ALDOA, SLC23A2, HNRNPH1, RAC2, MSN,
PDPK1, MAP2K2, MGP, GABPB1, JDP2, SLC39A1, NCF4, SUCLA2, DHRS3, KIF23, SFPQ, UGT1A1, AMDHD2, GPR176, CD19, PKNOX2, PTGR1, HRH1, PSMD12, CYP3A5, PFKL, CAST, TRAF6, SFTPC, CNN3,
VTN, CFD, FBN1, COL18A1, EIF5, DNMT1, ITIH1, PIM3, USP7, DST, ADORA3, EGLN1, RAMP1, MCM6, PDLIM7, ACTG1, PROC, SLC1A3, USP18, SLC25A25, MAFK, SIK1, LAMA5, MRPS18B, CSF2RA,
AOC3, POLR1B, EPHB2, COX8BP, EHD1, COX7A1, FNTB, HSP90AB1, PYCARD, PTGDS, TUBB3, INSR, LYZ, CIDEC, TNFAIP8, KIF20B, ANGPT2, DES, UGCG, KIF2C, SLC2A4, AURKB, SYT1, RBM25, PCYOX1,
TGOLN2, TACR1, LPL, FOXF2, OGT, IGFALS, IGFBP7, TNFAIP2, PA2G4, MAP3K1, SLC16A1, PCK2, TRPA1, MAOA, CPN1, CTSE, ENTPD1, IL13RA2, MGAT2, TJP3, TENT5A, TRIM63, GAS2, LGALS3BP, CAPG,
PLK4, RBM3, ADK, IDH3A, GNAS, CD177, PLA2G2A, HK2, FYN, FOXP1, TOB1, TLR3, IFI16, NKD2, MYEF2, FRAS1, MME, PDIA6, EIF4E, NUCKS1, SERPINB1, PARD3, PRICKLE1, IRF8, C1QC,
ALAD, SLC22A6, BMP4, BMP2, SNCA, CYP19A1, ST6GAL1, EEF1G, AHCY, PRKAA2, ABL1, PLG, ABHD5, LYPLA1, OGN, SIRT2, PAK3, ST3GAL6, PSMB8, CALB1, SDF2L1, ANLN, ADORA1, LIMS2, PLXNB1,
TJP1, TXK, SULF2, MX1, NRAS, MAL, HNF1A, MAP3K14, DLL1, GRK3, MYL1, S100A1, LDHB, COL4A1, PIGR, KIT, GATA3, CALM1, SAT1, PVR, TSC2, GNAI2, BDKRB1, FMO5, RAPGEF6,
CAND1, CD2, IL4I1, LRRC8C, PDE4C, UBE2L3, HILPDA, COX17, MBD1, BST2, JAG1, SLC7A1, ASAH1, PSAP, NR1I3, CPT1A, EMB, RAD54L, SSR1, NAV2, SLC7A8, TFDP2, MEST, CD151, TNFRSF11A,
PSPH, GSTZ1, MAP2K4, PLK3, TFPI2, DUSP10, MVP, MECP2, NFIX, APOA1, CDKN2C, HDAC7, APLNR, CD5, NDUFC2, ZNF224, ALDH3A1, SLC22A4, ZFP36L1, HIPK2, MFGE8, KRT17, NFAT5, CD52, UBE2D3,
TCN2, RDH11, RRAS, PKP2, TRIM16, SAA2, PTGES, AR, MXD1, GMNN, HOMER1, S1PR1, RUNX1, MCCC1, MCOLN2, CCDC88A, MBD3, RGS20, DAPK3, SYN1, DMAC2L, ATP5F1D, MSLN, EI24, UGP2,
CCR3, PPP1CB, TYROBP, EFNB1, NR5A2, COL6A1, F2RL1, ARRDC3, PNPLA2, LTB, AKR1C3, SRD5A1, PENK, PKM, CA2, UPK1B, ACACB, NPTXR, LYN, HK1, POLM, SORD, KIF20A, DDC, HNRNPA3,
USP14, RGCC, ADCY7, UBE2L6, SLC13A2, ABHD2, MMUT, NABP1, SEMA3C, NCAPD2, C4BPA, SLC25A24, EXOC6, UNG, TSPO, IKBKG, PRF1, RHEB, COTL1, ITIH4, RAD23A, CCS, DLC1, CYP27A1, KLF3,
METRN, PILRA, MAPK13, RHOU, ITGB4, CYP24A1, IL15, EHHADH, TTK, CHUK, PIEZO2, HDAC1, ENPP2, HSPA4L, ALDH1A2, ACSL4, CYP2C9, PPIB, LRG1, SLC46A1, STAT4, HES1, KLK8, SLC39A11, EIF1AX,
RYBP, VCL, F7, ORM1, GCNT2, FCER1G, RIPK1, PDHB, HSD17B12, EIF3B, DBF4, ALOX12, SLCO4A1, SLC25A5, SYP, SDC1, GP1BB, BPIFA1, RNF145, ATP6V1C1, RTP4, NOS1AP, TNFRSF17, APOBEC1, MIR375,
PPM1G, BASP1, MT1H, ELL2, CDA, LAPTM5, ARHGDIB, MT-CO2, ITGA5, ZWINT, BRAF, NES, IRF7, FTL, LSS, PROS1, STAT5A, NREP, SLC29A1, LCAT, RBL2, SORBS1, STOM, CXADR, RFC5,
DDB2, DMBT1, SHMT2, HIGD1A, SLC39A10, RPLP0, GINS1, ATP5MC1, SUCLG1, PTGES2, LIMK1, IDS, FMOD, AGER, AFP, FDPS, DCK, KRT7, PSMB10, THRA, POU1F1, GATM, DBI, EIF2S1, MVD,
GSS, KLRD1, CPNE5, PRTN3, IL32, CLCN5, TREM2, MED13L, KCNAB1, MSH3, GOT1, PBK, SHMT1, MRC1, ASPA, ERRFI1, MSH6, VDAC2, STAT2, PDE4D, CBR1, HMMR, RHOB, FMO1, COX5A,
DCXR, ANP32A, BDH1, LAMC1, EIF4A2, SORL1, ATG12, ADAMTS4, ITGB7, H4C8, FAM20C, PPP2R1B, CD3G, PBX2, SLC44A1, RPLP1, DPEP1, DHX58, CIDEB, USP3, PSEN1, SDC4, PRLR, ANXA10, ARHGAP15,
CSTF2T, PRR15L, EPOR, MED1, KL, CCNE2, CTSC, ABCC6, LIPC, CHST15, ZBP1, BCL6B, GMDS, TIMP4, ATP6V0D2, AGPAT2, TCF7, GMPPB, KCNE2, PLXNB2, SMAD7, GRIA1, PRKCZ, SLC27A1, MX2,
OXTR, RAN, UHRF1, RAD50, ABCB4, IL18RAP, CD24, CDH11, PAFAH1B1, CD8B, CALD1, CD300A, CSRP2, SORT1, E2F2, CLEC3B, FMO2, CTSZ, AQP2, IRX3, MAP3K4, COL15A1, FOXJ1, SHISA2, CREBRF,
FDFT1, TOP1, CXCR6, KIFC1, PLSCR1, PPL, CD9, THRB, NHERF2, CPM, GPI, CDK2AP2, PCM1, PELO, COL5A3, VIPR1, CLEC2D, COX15, CYTIP, DEPDC1B, NDUFS8, CFTR, ZC3HAV1, GJB2, CBS,
BTG3, MTUS1, TCF19, NQO2, FDXR, LEPR, RMDN2, NPRL3, SIRT4, GZMK, PRXL2A, MED16, SERPINC1, NR4A3, ORM2, NPR3, ITIH2, MSI2, MLEC, SLC16A6, JAG2, FGD4, TOLLIP, SF3B1, CLEC10A,
ESR1, PPARD, TRADD, DCLK1, BARD1, GNB1, DEPP1, ADAM19, PITPNC1, F11, MAP3K12, GALK1, CDC14B, NRGN, TUBG1, CAP2, TRA2A, SNRK, TSPAN7, IGSF3, CERS4, MAP4K2, MICALL2, TENT5B, TREM1,
AKAP7, SEMA4G, EPHA2, ERCC4, COL5A2, KYNU, SRSF1, SLAMF8, TCF20, CEACAM8, MARCO, STEAP1, PRDM1, ABCA5, SARS1, DYNC1H1, CD93, ATP6AP2, SRPK2, CSK, HPX, MCAM, PSRC1, STC1, SLC6A9,
GUSB, S100B, PMP22, VDAC1, MAP3K2, CCNK, TCIM, LPAR1, CYP26B1, RSAD2, NCAPG, PTGER2, SLC22A3, NPM1, ITGB8, CSTA, SLC27A5, GNB2, GNAO1, SEMA5A, TNFSF12, PLEC, CD3D, IKBKE, LHFPL6,
GOLGA4, MBNL1, DCN, HSD17B4, CYP51A1, ADAM17, OGDH, ACADVL, GPER1, TGM1, SERPINF1, HAS2, ADD3, PDPN, SLC6A12, SLC47A1, EDN2, NEK6, FXYD3, ATP1A3, ITGB3BP, AKR1C1, NUDT4, YARS1, NDUFAB1,
C2, ITPR2, CFH, TEK, TBC1D15, TP53BP2, CCL26, KCNH2, MST1R, TSGA10, RAB11FIP1, SEMA3E, LDB2, PLSCR2, ARHGEF18, IKBIP, SLC35C1, INS, CGA, DBH, NOL3, UCP3, LIPE, PPP2CA, TRIP13,
TLR1, FKBP1B, HPGDS, RHBG, F13A1, AGPAT3, MYL2, PPRC1, GMFB, CCT7, ATXN3, HMGCL, HJURP, PHIP, EPHX2, ID3, HBP1, NR2F2, HDAC8, PRKG2, SYNPO2, KNG1, CD79A, SLC4A2, ACADSB,
JMJD6, SLC22A5, PLK1, SLC16A7, LTC4S, TOPBP1, RIGI, IL24, APOD, ECE1, THY1, ALDH1A3, PML, GCK, ATP7A, XRCC5, DDAH1, ECHS1, CENPE, EIF5A, RTN4, ARHGDIA, RNASE4, RASD1, EHMT2,
EEF1A2, SERPINI1, RPL5, PLAA, APOH, CLCA1, TNFSF4, UBE2N, NUDT7, SPRY4, RPL17, CD109, SDAD1, NT5C2, PRR11, PAN2, PFKP, KCNMA1, PHLDA3, RCAN1, SPTAN1, ALDOB, CYFIP2, NID2, TMEM37,
P2RX4, SLC19A2, HACL1, MANF, NISCH, TJP2, LMO7, SLC6A3, CYC1, SMAD2, CKB, PPIA, MAT1A, SLCO2B1, TRIB1, MDH1, AGTR2, CENPA, VASP, GAD1, SYT4, UBA1, EPG5, GPBP1, SPATS2L,
LRATD2, MIS18A, MAP4K1, ARHGEF26, AIF1L, SLC16A11, SRR, DMTF1, ERBIN, EVI2A, XRCC6, CREG1, FBXO30, PLPP1, TTN, IMPDH2, VAT1, NFATC3, NRIP2, FHL1, ECT2, ECI1, ATP2B1, HBB, CDO1,
LPIN1, MYH6, PRIM2, CTTN, PLAAT3, CACYBP, ABCC9, PLCB4, MYO5A, MRI1, ARHGAP30, CLIC3, NEK2, HSF2, SDHA, PARM1, RMND5A, SLC1A5, DUSP4, CTTNBP2NL, ARHGEF6, GCSH, NR1H3, SERPINB9, LGMN,
IFI44, BIN1, TFAP2A, AK3, BMP1, CA12, TMT1A, FIGNL1, MTHFD1, ATP2B2, SOAT1, RPS2, ZEB1, POU5F1, SLC6A2, HELLS, SLC2A5, LGALS1, PPP3CA, PROM1, COL6A2, MXI1, RPA2, AGO2, GPRC5A,
DHRS2, MPG, MDM4, ALPK2, ST3GAL1, BEX1, RAPGEF3, ZC3H12A, HCLS1, EHF, LAT2, GFPT2, FPR1, BBS9, GRIN2A, SLC22A1, GATA6, ZNF274, PTPRCAP, MACC1, RPUSD2, SIK3, GPX4, ACAA1, MAP4K4,
IFI27, ACADS, MAP3K7, CRIP1, NNT, VEGFD, THBS2, STK39, HTRA2, NFIC, ITGA6, FOXM1, ATRX, AOX1, XIST, CELSR1, HEXIM1, CAPN6, WWC1, EMILIN2, CNR1, SMPD1, CDCA7, HPN, SLC5A3,
PBX1, GRIN2B, LASP1, ELAVL1, TLR6, CYB5A, ACSL6, RETN, SNAI1, FGF7, ACAT2, BGLAP, CCNF, SLC12A2, SLC4A1, STAT5B, CSAD, HRK, TTC3, KIF22, ATF1, TREX1, LIPA, PPP2R1A, MIR22HG,
PLBD1, ANXA8, MMP19, SBNO1, PLIN4, ARAP2, SRSF6, RALGPS2, PI4K2B, TIMM13, ACER2, PRRC2C, LAT, CES1, AMZ1, CYP2D6, RRM1, UBC, SOX4, CFL1, HDC, CST3, MYB, SLC5A12, EGFL6,
TRIM2, YWHAQ, EMP3, MRAS, BMPR2, GLDC, NT5DC2, TUBB, CYP11A1, IL12RB2, CFP, FLRT3, FCHSD2, WWP1, WDR46, KANK1, USPL1, MOCS1, HEATR1, NDUFS2, DEPTOR, SIVA1, BST1, SLC48A1, FGFR2,
GAL, PRDX5, GRPEL1, PRODH, NME2, PDLIM1, H2AC6, CELF2, RETSAT, CHEK1, CALM3, SLCO1B3, F8, LOXL1, TP53INP1, FOXQ1, GBE1, ZBTB20, BGN, IRS4, ART3, HLA-DQB1, UBE2J1, GDI1, HLA-DQA1,
CAPZA1, C5AR1, MT1L, TAFA5, NXF1, AHSP, CD37, DNASE1, RHPN2, IRAK3, CCRL2, SEPTIN4, GASK1B, RRAGD, PTP4A3, PABPC4, WIPF1, TMCC2, MRPS23, ACKR1, GRSF1, MIR20A, RPS6KA4, CDKL1, CD300LF,
CENPF, SLC1A1, PHYH, HOXA1, FLNA, LOXL2, PLS3, NOCT, CCT2, GAS1, GOT2, SELENBP1, SOX9, BDKRB2, RARB, HNRNPD, MR1, ATP2A3, COL4A6, HTRA3, BEX2, RNF128, PPP1R14B, RNASET2, GGPS1,
RNF19B, PNISR, IFNAR2, FNTA, NPHS1, MB, TPD52L1, BCL2L2, IHH, AHSG, CROT, SELENOW, UMPS, CSRP3, CAMK4, TUBB2B, CYP2S1, SLC18A2, GSTM5, ABCC5, CES2, ALDOC, ALYREF, C1QL3, PHKB,
PRAM1, TMEM200A, MCRIP2, LRRC26, DYNC2H1, ZRANB1, DYNLL1, AK1, KIF15, RYR2, RPS6KA1, ASPH, IFITM1, SRSF2, ZBTB16, HLA-A, NPHS2, RGS17, ATP6V0C, EPS15, NMU, ARRDC4, FLI1, STK17A, CDK6,
KDM4B, SEC14L1, BRD8, ABHD1, CSF3R, DNAJB5, CREB5, ICAM2, PLPP3, ADO, SERTAD2, RPL21, SATB1, PDE4DIP, P2RY2, RPS19, TUBA4A, MDK, RASA3, WIF1, NMI, PTPN22, SH3GLB1, MAPK4, PRP4K,
CTNND2, WDR26, CORO2A, TACC2, TIMM23, PALM2AKAP2, CLIP4, DEDD2, ITGA4, MAP1B, LAMB3, YWHAG, NFATC1, CD59, GRB10, TST, NCAPH, PODXL, USP2, DDX23

Set: Pneumonia
A lung disease that involves lung parenchyma or alveolar inflammation and abnormal alveolar filling with fluid (consolidation and exudation). It results from a variety of causes including infection with bacteria, viruses, fungi or parasites, and chemical or physical injury to the lungs. It is accompanied by fever, chills, cough, and difficulty in breathing. (Experimental Factor Ontology, EFO_0003106)
Link: http://ctdbase.org/detail.go?type=disease&acc=MESH:D011014
